Organism: Sus scrofa
Source: Gene Ontology annotations
Aspect: biological process
Evidence codes: IBA biological aspect of ancestor; IEA electronic annotation

Genes annotated directly (2):
- LOC100519283 (small integral membrane protein 30): involved in, IBA; IEA
- NLRC5 (NLR family CARD domain containing 5): involved in, IBA; IEA

Genes annotated directly: involved in, IEA (13):
MMP12 METTL3 ISG15 CACTIN SAMHD1 TTLL12 OAS1 DCST1 STAT2 USP18 MUL1 GIGYF2 YTHDF2

GO term: negative regulation of type I interferon-mediated signaling pathway
Any process that decreases the rate, frequency or extent of a type I interferon-mediated signaling pathway.
Identifier: GO:0060339
Synonyms: negative regulation of type I interferon-mediated signalling pathway
Parent terms: is a negative regulation of cytokine-mediated signaling pathway; is a negative regulation of innate immune response; is a regulation of type I interferon-mediated signaling pathway
Regulates: negatively regulates type I interferon-mediated signaling pathway
